Organism: Homo sapiens
Source: MSigDB 2026.2.Hs, GO cellular component

Members (67):
- ARL6 (ARF like GTPase 6)
- ARMC9 (armadillo repeat containing 9)
- BBS9 (Bardet-Biedl syndrome 9)
- CDKL5 (cyclin dependent kinase like 5)
- CFAP221 (cilia and flagella associated protein 221)
- CILK1 (ciliogenesis associated kinase 1)
- CYLD (CYLD lysine 63 deubiquitinase)
- DYNC2H1 (dynein cytoplasmic 2 heavy chain 1)
- DYNC2I1 (dynein 2 intermediate chain 1)
- DYNC2I2 (dynein 2 intermediate chain 2)
- DYNC2LI1 (dynein cytoplasmic 2 light intermediate chain 1)
- DYNLL1 (dynein light chain LC8-type 1)
- DYNLL2 (dynein light chain LC8-type 2)
- DYNLRB1 (dynein light chain roadblock-type 1)
- DYNLRB2 (dynein light chain roadblock-type 2)
- GLI1 (GLI family zinc finger 1)
- GLI2 (GLI family zinc finger 2)
- GLI3 (GLI family zinc finger 3)
- GRIN2B (glutamate ionotropic receptor NMDA type subunit 2B)
- IFT122 (intraflagellar transport 122)
- IFT140 (intraflagellar transport 140)
- IFT172 (intraflagellar transport 172)
- IFT20 (intraflagellar transport 20)
- IFT22 (intraflagellar transport 22)
- IFT25 (intraflagellar transport 25)
- IFT27 (intraflagellar transport 27)
- IFT38 (intraflagellar transport 38)
- IFT43 (intraflagellar transport 43)
- IFT46 (intraflagellar transport 46)
- IFT52 (intraflagellar transport 52)
- IFT54 (intraflagellar transport 54)
- IFT56 (intraflagellar transport 56)
- IFT57 (intraflagellar transport 57)
- IFT70B (intraflagellar transport 70B)
- IFT74 (intraflagellar transport 74)
- IFT80 (intraflagellar transport 80)
- IFT81 (intraflagellar transport 81)
- IFT88 (intraflagellar transport 88)
- IFTAP (intraflagellar transport associated protein)
- KIF3A (kinesin family member 3A)
- KIF3B (kinesin family member 3B)
- KIF3C (kinesin family member 3C)
- KIF7 (kinesin family member 7)
- KIFAP3 (kinesin associated protein 3)
- LCA5 (lebercilin LCA5)
- NPHP3 (nephrocystin 3)
- ODAD3 (outer dynein arm docking complex subunit 3)
- PSMA6 (proteasome 20S subunit alpha 6)
- RP1 (RP1 axonemal microtubule associated)
- RPGRIP1 (RPGR interacting protein 1)
- SLAIN2 (SLAIN family member 2)
- SMO (smoothened, frizzled class receptor)
- SPEF1 (sperm flagellar and cilia associated 1)
- STK36 (serine/threonine kinase 36)
- SUFU (SUFU negative regulator of hedgehog signaling)
- TTC21B (tetratricopeptide repeat domain 21B)
- TUBB (tubulin beta class I)
- TUBB1 (tubulin beta 1 class VI)
- TUBB2A (tubulin beta 2A class IIa)
- TUBB2B (tubulin beta 2B class IIb)
- TUBB3 (tubulin beta 3 class III)
- TUBB4A (tubulin beta 4A class IVa)
- TUBB8 (tubulin beta 8 class VIII)
- ULK3 (unc-51 like kinase 3)
- ULK4 (unc-51 like kinase 4)
- WDR19 (WD repeat domain 19)
- WDR35 (WD repeat domain 35)

Gene set: GOCC_CILIARY_TIP
ciliary tip
Exact source: GO:0097542
